Organism: Homo sapiens
Source: Alliance of Genome Resources disease annotations
Evidence codes: IAGP association of genotype and phenotype; IEA electronic annotation

Associated genes (5):
- RPL10L (ribosomal protein L10 like): implicated via orthology, IEA based on RPL10 (Sce)
- RPL10 (ribosomal protein L10): implicated via orthology, IEA based on RPL10 (Sce)
- COL2A1 (collagen type II alpha 1 chain): implicated, IAGP PMID:21204228; IAGP PMID:23079993; IAGP | implicated via orthology, IEA based on Col2a1 (Mmu)
- TRAPPC2 (trafficking protein particle complex subunit 2): implicated via orthology, IEA based on TRS20 (Sce)
- HAPLN1 (hyaluronan and proteoglycan link protein 1): implicated via orthology, IEA based on Hapln1 (Mmu)

Disease: spondyloepiphyseal dysplasia congenita
A spondyloepiphyseal dysplasia characterized by disproportionate short stature (short trunk), abnormal epiphyses, and flattened vertebral bodies that has material basis in heterozygous mutation in the COL2A1 gene on chromosome 12q13.11.
Identifier: DOID:14789
Synonyms: SEDC; SED congenita; SED, congenital type; Spondyloepiphyseal dysplasia, congenital type; SPONDYLOEPIPHYSEAL DYSPLASIA TARDA, X-LINKED; SEDT
Parent terms: is a autosomal dominant disease; is a spondyloepiphyseal dysplasia
